Organism: Rattus norvegicus
Source: miEAA, TransmiR Tissues precursor

microRNAs (5):
- rno-mir-297
- rno-mir-3075
- rno-mir-140
- rno-mir-3064
- rno-mir-2985

microRNA set: Bone
